Organism: Homo sapiens
Source: Harmonizome dataset COMPARTMENTS Text-mining Protein Localization Evidence Scores
Set type: cellular component
Association: protein-cellular component associations from automated text-mining of biomedical literature
Measurement: association by text-mining

Genes (861):
SYP, SYN1, SYT1, SV2A, SLC17A7, RAB3A, SLC18A2, VAPA, VWF, NSF, SLC18A3, VAMP2, ARF1, SNAP91, SYN3, SLC17A6, STX1A, SLC32A1, SYN2, DNAJC6, SV2B, DNAJC5, F8, SH3GL2, SELP,
AMPH, DNAH8, UNC13B, MYO1G, SYNJ1, STXBP1, SV2C, MARCHF7, HSPA8, SYT2, SLC30A3, SLC17A8, AKAP13, RPH3A, BSN, RIMS1, ARHGAP45, AP2B1, SEC13, TF, UNC13A, STON2, AP2M1, SYNPR, VAMP1,
EPS15, SEC24B, ATP12A, ATP4A, COPE, SNAP23, CHAT, ARF3, CLINT1, RAB1B, SAR1A, RAP2B, DNM1, HAS1, CDKN2A, COPB2, TH, KIF1A, AP1M2, GAD2, CALM3, CALM1, CALM2, SYT3, NPS,
VAMP3, SYT4, TFRC, TAC1, BDNF, FIG4, SNAP25, FTH1, KRT38, FTL, ACHE, PPFIA3, SNAPIN, NAPA, HIP1R, GAK, OTOF, DBH, PPFIA1, HLA-A, CALCA, NGF, HBA2, HBA1, SEC24C,
HIP1, RAB3C, NDUFB11, SVOP, MGAM, CLTB, ARFGAP2, NECAP1, ANGPT2, M6PR, AP1S1, RAB3B, SCG2, EPN1, ADAMTS13, SRC, CPLX1, PACSIN1, ARFGAP3, SYT7, DNM2, ATP11A, ERC1, PCLO, DTNBP1,
RAB3D, INS, GGA1, SYNGR2, PICALM, GOLPH3, NPY, CHGA, TGOLN2, RAB1A, SYT11, NCS1, CLCN3, RABEP1, SLC18A1, AP2S1, ARF6, SLC10A4, ACP3, PACSIN3, SYNRG, SEC23A, ARRB1, GGA2, CSN1S1,
STX1B, RAB27A, AP1M1, ALB, LMAN1, ARF4, SEC24D, DMXL2, AFTPH, GSTA2, TYR, BCHE, COPA, SST, SYNGR3, GSTA3, GSTA4, NTS, PGRMC1, GSTA1, ARRB2, KRT37, HSPA4, SEC24A, RAC2,
CHGB, PVALB, SYNJ2, SLC6A4, EEA1, RGS19, CACNA1B, ANXA6, SLC6A1, KRT36, HTT, SCFD1, DNMBP, BIN1, RAB3GAP1, SYBU, CCK, AP1S2, CD63, VIP, DAB2, NLGN1, RAB5A, CALB1, ITSN1,
COPZ2, ADRB2, CTSD, SCYL2, SVOPL, STX4, PLEK, DDC, IGF2R, STX5, IGKV1-17, YKT6, SYT6, CPLX2, CD34, RALA, SYT5, MAP2, ATP6V0A1, CAMK1, SNX9, AP2A1, MYO6, STX6, SNCB,
PDYN, CDK5, MIA2, KIF1B, COPB1, PLA2G1B, CYTH1, MIA3, TFAP2A, ANXA4, RCAN1, SYTL4, LAMP1, GGA3, CAV1, SNCAIP, VTI1B, GSTM1, OCRL, LDLR, ACE, CTTN, CSNK2B, AP2A2, CALB2,
SEPTIN3, RAB15, CDC42, SEC31A, CAMK2G, RCAN2, FURIN, COPZ1, GRM7, LRRK2, MBOAT2, VAMP4, SYT9, TPH1, FN1, HLA-C, SH3GL3, SERPINA4, GPHN, INPP5A, MYO5A, GP2, SLC5A7, ADORA3, CDH5,
GAD1, DNAJC5B, PLAT, COPG1, SCAMP1, SEPTIN5, ARHGAP23, AQP6, SLC1A3, ZNF787, SELE, OPRM1, ARF5, PLLP, UNC13C, ANXA2, CLTC, GNRH1, ERC2, GAL, COPG2, BICD1, CPE, INPPL1, CERK,
AP3M2, CSNK1G2, INPP5K, FGF22, RAB2A, DNM1L, SELPLG, KCNK3, ARHGAP20, SNCG, RIMS2, SEC16A, STX3, CASK, DNAJB1, ENO2, INPP5D, DNM3, STXBP5, PI4KA, SYT14, DENND4A, ARHGAP25, P2RX1, PI4K2A,
ARHGAP12, CXCL8, ARHGAP19, ALPG, ALPP, ALPL, SGTA, RBFOX3, POMC, DYDC1, SCYL1, GAP43, SPNS3, UGT2B17, INSR, SEC14L1, NAPG, CNIH4, RAB10, SYT12, ADCY2, STX19, CSNK1G1, SLC17A9, RIMS3,
NTF3, GDI1, CD4, UNC93A, BATF2, STX2, ARHGAP17, FCHO1, ICAM1, VCAM1, GRIA1, CTBP2, DCTN1, NEXN, SLC22A25, FBXW9, GRIN2B, ADAR, ARHGAP22, DBN1, MARCKS, TOR1A, SUPT20H, GRK2, CHRNA4,
OXER1, ARHGAP9, TAP1, AAK1, PRDM11, SEPTIN6, APP, NCAM1, KDELR1, MMRN1, LRRN3, SLC22A24, CAPS2, GFAP, NPDC1, TECTA, DDHD1, DBNL, SERPINA3, ATP6AP1, EPN2, AGTR1, STX17, SH3GL1, KIF3A,
SLC6A17, POU4F2, SYPL1, SRGAP1, GDI2, RAB4B, CYYR1, CWC15, PIP5K1C, ARFIP1, POU4F1, PIGR, AGAP1, MUSK, KIF5B, SLC22A23, TMED2, TMED10, ADRA2B, MAOA, TNS1, FGF2, DOC2A, PLD1, AKT1,
ARHGAP6, WDR7, ITSN2, THY1, GRB2, OGT, CRLF3, AP1S3, ODAPH, RHO, RPH3AL, MCAM, KLRC3, ARHGAP26, SRCIN1, SLC4A8, RAB8A, GMIP, SLC1A2, ATP6V1H, CFTR, ECE1, SNX21, PIP4K2A, EPS15L1,
PNMT, SYNGR1, LYVE1, NES, SLC35F1, GOSR2, GNAQ, PROM1, A2M, CORO7, CDK16, PNCK, GRIN2A, HCRT, DRD2, TRH, MT3, ICA1, RAB11B, VAMP8, SLC6A5, STPG1, ADA, LDLRAP1, USO1,
MAMDC4, BLOC1S5, GLB1, ASAP1, KDR, MAPT, NECAP2, CLVS1, HTRA3, UNC13D, STON1, POTEI, CA4, ACT, TRIM9, SYT10, ERVW-1, PLD2, CAV2, DRD3, POTEF, GHRL, TRPV1, GRM3, BTBD9,
CTBP1, DLG4, ADORA1, CD2AP, WASHC4, MNX1, GDNF, EDEM1, SAR1B, NAV2, RAB8B, ZNRF2, FBXL20, TRPM7, DCLK1, RALGDS, SEC23B, NRXN1, CHN1, GLS2, SGTB, ARHGAP18, ARHGAP27, PPT1, ST8SIA5,
KIRREL1, ABCA7, HPCA, PSEN1, HAP1, AP1G1, KCNJ13, EGFR, SLC17A5, FOS, RER1, NRN1, AHRR, SLC9A6, MADD, APOE, WASL, TCIRG1, AP3B2, SRGAP3, P2RX3, KIF1C, ACTG2, HLA-B, NOS3,
MBP, RAB43, NTF4, ZNRF1, ARHGAP21, PEX11B, ACSL4, SEH1L, NUP85, NUP107, ARHGAP15, ARHGAP24, IGLV1-50, ARHGAP5, RHOU, VAMP7, PRB3, UTY, BET1, TSPAN7, KLF2, SLC2A8, GIGYF2, SLC2A12, CD207,
SEC23IP, SEC31B, MCFD2, MPPE1, SREBF2, C19orf48P, STXBP3, SYS1, CCDC88C, PGAP1, RASD1, ERGIC2, MON2, KLHL12, ALG12, ARHGAP1, NBR1, DHX9, CYP46A1, TFG, ARHGAP4, ARCN1, HAL, PIK3R1, GRSF1,
PIK3R2, BCAP29, GPR15, CD80, MAFG, AP1B1, CST3, ARHGAP10, LMAN2, MIDN, NCDN, TRAPPC2, STARD8, GCDH, CHN2, VPS53, EEF1B2, AZIN1, CAPN8, KCNK9, RUVBL1, ANGPT1, CSNK1D, ABCB11, NUP133,
TRAPPC9, B3GALT4, PNPLA2, DHX36, CSTA, PDE4C, GNL1, RACGAP1, FLT1, ST8SIA6, NUCB1, SLC9B2, KRT32, TSR2, GCNT1, SCNN1G, GOLGA2, KRT35, WDR36, DNAJA2, KIF13A, NUP37, PREB, ARAP1, HELB,
CERS2, TRAC, KLC2, ST6GAL1, BNIP1, CCDC88A, RAB37, REM1, CDK13, FLNB, SIGLEC7, FUT9, TAPBP, TXNDC17, IGFBP7, MIER1, RDH5, COG6, LY9, AP1AR, ADORA2B, MAFF, PLIN3, DDX56, CCL26,
PDPN, SH3KBP1, PDCD6IP, CTSZ, YJU2B, GCM2, THBD, COG5, SPAM1, TIE1, UNC93B1, SSX2IP, F7, ST8SIA4, RFK, EDN1, ULBP2, VEGFA, ARFRP1, EDF1, KRT75, TNFRSF11B, KLC3, BOLL, GABRA1,
RUVBL2, BCL2A1, RD3, MAF, VANGL2, COG7, PDGFB, FUT6, ANXA8, KRT31, IL11, METTL13, ENG, CLEC11A, HYAL1, MAP9, GOLGA5, PRKD2, CTSH, MIA, SOS1, ECE2, FTCD, TRIM32, DDX1,
SQSTM1, EBAG9, PLG, STX18, PPAN, SCAP, PROX1, NTSR1, PLCB1, MBL2, F2R, F5, TFPI, TECR, PMP2, CDK20, BICD2, DVL2, GADD45A, GSAP, ILF3, HLA-DQB1, MAFB, RACK1, INSIG1,
CIDEC, NEUROG1, RPS13, RPL19, RTN1, SREBF1, ITGA2, ST8SIA2, CABIN1, SPINT1, TFIP11, PDE4B, COG8, BCAP31, KIF5C, GOLGA3, KRT83, NDN, DMRT1, SCG3, SLC25A17, S100A10, HLA-DRB1, BSCL2, RAB6A,
CAT, GLA, C2, PLIN2, OSGEP, MGAT5, DRD4, CYP1A2, HPD, NUP153, TSR1, MYH2, CTSL, NT5C1A, DDIT3, KCNJ4, CDK5R1, SNX17, MRM2, DDOST, TNF, DKK3, CAND1, SHANK3, ECM1,
GCNT4, SCARF1, TARP, CUL3, FYB1, KCNC1, PGAM2, IGLL5, IL4R, CD19, AASDHPPT, MRS2, CTSB, RAB13, CHPF, F2RL1, CDK11A, PDE4D, PER3, SLPI, TFR2, YWHAB, CANX, CCNE1, IL2,
VEZF1, FOXL2, REPS1, SLC1A4, FGF1, BPGM, PGAM1, ANAPC7, CLCN2, SH2D1A, GDF5, PRRT2, PCSK6, CD36, ERP29, MSMB, S1PR3, HCFC1, SNRNP40, SLC22A20P, C4A, KCNC4, CACNA1G, HGS, EDA,
AMPD2, PEX3, GCNT2, GLS, SORL1, TPPP, KCNJ3, PRAF2, OPHN1, APLNR, P2RX2

Gene list: coated vesicle
Small membrane-bounded organelle formed by pinching off of a coated region of membrane. Some coats are made of clathrin, whereas others are made from other proteins. (Gene Ontology, GO_0030135)
